ritonavir
Homo sapiens, DSigDB

Evidence: text mining of abstracts

Genes named with it (34):
- ABCC2 (ATP binding cassette subfamily C member 2): PMID 20139798, 20590614, 22498895, 22555164, 20628435, 20628435
- ABCG2 (ATP binding cassette subfamily G member 2 (JR blood group)): PMID 24379203, 22394315, 20551216, 23305158, 23305158, 21838705
- AGRP (agouti related neuropeptide): PMID 23666322, 23936029, 22563716, 21752731, 23740608, 22824628
- AURKB (aurora kinase B): PMID 23548653, 24554115, 23413040, 22661571, 22011983, 23689708
- BBS9 (Bardet-Biedl syndrome 9): PMID 21788160, 22566088, 22562821, 24587725, 23780715, 24366213
- BID (BH3 interacting domain death agonist): PMID 20636275, 23811743, 22250979, 21643422, 24080663
- CCR5 (C-C motif chemokine receptor 5): PMID 20064072, 20350942, 22015327, 20481650, 22007990, 22842003
- CD4 (CD4 molecule): PMID 18781283, 21107266, 22802569, 23477545, 21351854, 20064072
- CD8A (CD8 subunit alpha): PMID 19467895, 21457133, 22678730, 25024872, 23599363, 24417772
- CDT1 (chromatin licensing and DNA replication factor 1): PMID 23887590, 23539429, 20573082, 21505085, 23341120, 21212519
- CSF2RA (colony stimulating factor 2 receptor subunit alpha): PMID 20385850, 21172791, 20963404, 20386070, 23872824, 20386083
- CST3 (cystatin C): PMID 24275255, 24275255, 21992924, 21480819, 23508901, 22333484
- CYGB (cytoglobin): PMID 22328106, 20573082, 24290411, 24200269, 22624502, 24973543
- CYP2B6 (cytochrome P450 family 2 subfamily B member 6): PMID 23250333, 20103582, 21953914, 22869579, 22190694, 22809809
- CYP2C8 (cytochrome P450 family 2 subfamily C member 8): PMID 23033116, 24973543, 24973543, 23872824, 22394315, 24929949
- GYPE (glycophorin E (MNS blood group)): PMID 21342217, 23548653, 23782005, 21980965, 22661571, 24557078
- HBB (hemoglobin subunit beta): PMID 24818763, 24720679, 24725237, 24795200, 24557078, 24720703
- HLP (hyperkeratosis lenticularis perstans): PMID 22094027, 21501034, 22765892, 22328106, 23616950, 23121278
- HSD11B1 (hydroxysteroid 11-beta dehydrogenase 1): PMID 20636275, 24521425, 20060117, 23134625, 22551653, 24010147
- IL6 (interleukin 6): PMID 23039030, 23039030, 25015544, 21068005, 21068005, 23599363
- INS (insulin): PMID 21612545, 23265729, 23867790, 21968131, 23440570, 21709570
- KALRN (kalirin RhoGEF kinase): PMID 20367279, 20974573, 21041921, 20854144, 21412388, 20801782
- NFKBIL1 (NFKB inhibitor like 1): PMID 22174437, 22174437, 23920221, 23939663, 23440887, 20139798
- NLRP2 (NLR family pyrin domain containing 2): PMID 23011396, 21930880, 20071596, 23737347, 21166602, 20613461
- PER2 (period circadian regulator 2): PMID 21926632, 21447864, 19863619, 20386076, 22581890, 20938912
- POLD3 (DNA polymerase delta 3, accessory subunit): PMID 24400777, 20980211, 23439262, 20122159, 23281975
- PPIG (peptidylprolyl isomerase G): PMID 24411125, 22809809, 21351567, 24065861, 22498895, 23548184
- PR@: PMID 21149917, 23167829, 21245449, 20197013, 20380480
- PRDX2 (peroxiredoxin 2): PMID 24144901, 24334181, 23134624, 23740608, 20542844, 21917892
- SLC17A5 (solute carrier family 17 member 5): PMID 20963404, 21793271, 22422300, 21492993, 21271167
- SLC2A4 (solute carrier family 2 member 4): PMID 22452979, 21966466, 21359201, 20864532, 23531330
- SLC52A2 (solute carrier family 52 member 2): PMID 24411125, 22394315, 23528223, 22010421, 20861742, 20861742
- SLCO1A2 (solute carrier organic anion transporter family member 1A2): PMID 20102298, 22498895, 22555164, 22555164, 20051929, 20051929
- SRY (sex determining region Y): PMID 24334181, 23337366, 22180523, 23187936, 23269514, 22288567
